Organism: Rattus norvegicus
Source: Rat Genome Database disease ontology annotations
Evidence codes: ISO sequence orthology

Genes annotated directly (1):
- Dclre1b (DNA cross-link repair 1B): ISO from OMIM; ISO from ClinVar PMID:25741868

Disease: autosomal recessive dyskeratosis congenita 8
A dyskeratosis congenita that has material basis in an autosomal recessive mutation of the APOLLO gene on chromosome 1p13.2.
Identifier: DOID:0061284
Synonyms: DCLRE1B-related disorder; DKCB8
Parent terms: is a Autosomal Recessive Dyskeratosis Congenita
